MEPHENYTOIN
Homo sapiens, Probes & Drugs

Targets (12):
- SCN1A (sodium voltage-gated channel alpha subunit 1): blocker; drug target
- NR1I2 (nuclear receptor subfamily 1 group I member 2): activator
- SCN7A (sodium voltage-gated channel alpha subunit 7): blocker; drug target
- SCN8A (sodium voltage-gated channel alpha subunit 8): blocker; drug target
- CYP2C19 (cytochrome P450 family 2 subfamily C member 19): biochemical pActivity 5.9
- SCN9A (sodium voltage-gated channel alpha subunit 9): blocker; drug target
- SCN4A (sodium voltage-gated channel alpha subunit 4): blocker; drug target
- SCN5A (sodium voltage-gated channel alpha subunit 5): blocker; drug target
- SCN10A (sodium voltage-gated channel alpha subunit 10): blocker; drug target
- SCN11A (sodium voltage-gated channel alpha subunit 11): blocker; drug target
- SCN2A (sodium voltage-gated channel alpha subunit 2): blocker; drug target
- SCN3A (sodium voltage-gated channel alpha subunit 3): blocker; drug target
